# acrofrontofacionasal dysostosis 3

Organism: Homo sapiens
Source: Alliance of Genome Resources disease annotations
Evidence codes: IAGP association of genotype and phenotype

An acrofrontofacionasal dysostosis that is characterized by multiple congenital anomalies and severely impaired psychomotor development and that has material basis in mutation in the NBAS gene on chromosome 2p24.

Associated genes (1):
- NBAS (NBAS subunit of NRZ tethering complex): implicated, IAGP

Identifier: DOID:0051104
Synonyms: AFFND3
Parent terms: is a acrofrontofacionasal dysostosis
